Organism: Homo sapiens
Source: TransmiR v3, ChIP-seq

Level 1: binding at a predicted promoter (185):
hsa-mir-3945, hsa-mir-8066, hsa-mir-4270, hsa-mir-4425, hsa-mir-4505, hsa-mir-4710, hsa-mir-4298, hsa-mir-4513, hsa-mir-543, hsa-mir-150, hsa-mir-197, hsa-mir-411, hsa-mir-6089-1, hsa-mir-342, hsa-mir-4772, hsa-mir-4736, hsa-mir-200c, hsa-mir-4496, hsa-mir-7845, hsa-mir-320b-2, hsa-mir-1193, hsa-mir-28, hsa-mir-4457, hsa-mir-6125, hsa-mir-1976,
hsa-mir-4508, hsa-mir-2861, hsa-mir-758, hsa-mir-5584, hsa-mir-4775, hsa-mir-4260, hsa-mir-4681, hsa-mir-12119, hsa-mir-4444-1, hsa-mir-7159, hsa-mir-7973-2, hsa-mir-548ax, hsa-mir-606, hsa-mir-2355, hsa-mir-1284, hsa-mir-7109, hsa-mir-4680, hsa-mir-548t, hsa-mir-27a, hsa-mir-4804, hsa-mir-23a, hsa-mir-5787, hsa-mir-25, hsa-mir-425, hsa-mir-4293,
hsa-mir-4514, hsa-mir-3908, hsa-mir-591, hsa-mir-6529, hsa-mir-6127, hsa-mir-6513, hsa-mir-6832, hsa-mir-6764, hsa-mir-5093, hsa-mir-661, hsa-mir-6504, hsa-mir-548at, hsa-mir-3137, hsa-mir-7850, hsa-mir-141, hsa-mir-4632, hsa-mir-6080, hsa-mir-597, hsa-mir-495, hsa-mir-6810, hsa-mir-10393, hsa-mir-4717, hsa-mir-3679, hsa-mir-6788, hsa-mir-4439,
hsa-mir-4690, hsa-mir-126, hsa-mir-24-2, hsa-mir-4469, hsa-mir-6785, hsa-mir-3934, hsa-mir-1255a, hsa-mir-6717, hsa-mir-6859-2, hsa-mir-650, hsa-mir-6863, hsa-mir-7854, hsa-mir-1229, hsa-mir-3648-1, hsa-mir-1260b, hsa-mir-1231, hsa-mir-664a, hsa-mir-6724-3, hsa-mir-4489, hsa-mir-494, hsa-mir-6716, hsa-mir-10401, hsa-mir-191, hsa-mir-3960, hsa-mir-11400,
hsa-mir-4530, hsa-mir-329-1, hsa-mir-4497, hsa-mir-4442, hsa-mir-4526, hsa-mir-10397, hsa-mir-3621, hsa-mir-6791, hsa-mir-4295, hsa-mir-7847, hsa-mir-5010, hsa-mir-6819, hsa-mir-10396a, hsa-mir-6753, hsa-mir-151a, hsa-mir-1199, hsa-mir-380, hsa-mir-3942, hsa-mir-6772, hsa-mir-6752, hsa-mir-3648-2, hsa-mir-3155b, hsa-mir-711, hsa-mir-642b, hsa-mir-4437,
hsa-mir-4761, hsa-mir-6787, hsa-mir-6516, hsa-mir-1208, hsa-mir-7-1, hsa-mir-4304, hsa-mir-619, hsa-mir-5190, hsa-mir-3186, hsa-mir-5191, hsa-mir-10392, hsa-mir-4774, hsa-mir-3155a, hsa-mir-4648, hsa-mir-3680-1, hsa-mir-93, hsa-mir-6722, hsa-mir-7705, hsa-mir-323a, hsa-mir-4655, hsa-mir-299, hsa-mir-379, hsa-mir-6822, hsa-mir-12136, hsa-mir-6835,
hsa-mir-6515, hsa-mir-3529, hsa-mir-2115, hsa-mir-7846, hsa-mir-5684, hsa-mir-106b, hsa-mir-548o, hsa-mir-4752, hsa-mir-4688, hsa-mir-3925, hsa-mir-4672, hsa-mir-4662b, hsa-mir-6724-1, hsa-mir-4326, hsa-mir-5698, hsa-mir-4645, hsa-mir-3150b, hsa-mir-6730, hsa-mir-3605, hsa-mir-3686, hsa-mir-1197, hsa-mir-7114, hsa-mir-4420, hsa-mir-4669, hsa-mir-4316,
hsa-mir-5696, hsa-mir-3651, hsa-mir-5194, hsa-mir-3159, hsa-mir-3193, hsa-mir-3688-2, hsa-mir-582, hsa-mir-329-2, hsa-mir-548au, hsa-mir-4487

Level 2: binding at a promoter supported by high-throughput data (70):
- hsa-let-7i
- hsa-mir-1182
- hsa-mir-1200
- hsa-mir-1266
- hsa-mir-1281
- hsa-mir-142
- hsa-mir-146a
- hsa-mir-1539
- hsa-mir-199b
- hsa-mir-223
- hsa-mir-30c-1
- hsa-mir-30e
- hsa-mir-3128
- hsa-mir-3140
- hsa-mir-3142
- hsa-mir-3154
- hsa-mir-3157
- hsa-mir-320a
- hsa-mir-320e
- hsa-mir-3653
- hsa-mir-3656
- hsa-mir-3684
- hsa-mir-3690-1
- hsa-mir-378e
- hsa-mir-4435-1
- hsa-mir-4435-2
- hsa-mir-4445
- hsa-mir-4451
- hsa-mir-4453
- hsa-mir-4480
- hsa-mir-4485
- hsa-mir-4518
- hsa-mir-4644
- hsa-mir-4657
- hsa-mir-4671
- hsa-mir-4677
- hsa-mir-4730
- hsa-mir-550a-1
- hsa-mir-550a-2
- hsa-mir-5689
- hsa-mir-576
- hsa-mir-621
- hsa-mir-623
- hsa-mir-628
- hsa-mir-643
- hsa-mir-6734
- hsa-mir-6738
- hsa-mir-6743
- hsa-mir-6763
- hsa-mir-6769b
- hsa-mir-6771
- hsa-mir-6783
- hsa-mir-6797
- hsa-mir-6799
- hsa-mir-6805
- hsa-mir-6813
- hsa-mir-6816
- hsa-mir-6836
- hsa-mir-6844
- hsa-mir-6847
- hsa-mir-6852
- hsa-mir-6853
- hsa-mir-6854
- hsa-mir-6868
- hsa-mir-6869
- hsa-mir-6881
- hsa-mir-6891
- hsa-mir-6892
- hsa-mir-7848
- hsa-mir-8061

Transcription factor: LYL1 (LYL1 basic helix-loop-helix family member)
